Organism: Homo sapiens
Source: Human Phenotype Ontology gene annotations

Genes with this phenotype in their diseases (1):
- BCKDHA (branched chain keto acid dehydrogenase E1 subunit alpha): maple syrup urine disease type 1A (OMIM:248600)

Further genes annotated to more specific terms (3):
- ADORA2A (adenosine A2a receptor)
- PTH (parathyroid hormone)
- SMC1A (structural maintenance of chromosomes 1A)

Phenotype: Recurrent
Applies to a sign, symptom or manifestation that occurs multiple times separated by intervals in which the sign, symptom, or manifestation is not present.
Identifier: HP:0031796
Synonyms: Intermittent
Parent terms: is a Temporal pattern
Child terms with annotated genes: Episodic (1); Seizure cluster (2)
